Set: Top 500 down genes for SARS-CoV-2 infection Day 14 in ferret right caudal lung from GSE160824
Species: Homo sapiens
Database: Enrichr library COVID-19 Related Gene Sets 2021
Study: GSE160824
Set type: gene sets from coronavirus studies: infection signatures, host interactors and screen hits
Resource: https://maayanlab.cloud/covid19/

Genes (455):
ASPN, RNF138, HOXA4, MAMDC2, CPAMD8, CDC73, NADK2, PRELP, ARL5B, NUCKS1, TRPS1, DGKH, FAM124B, ZC3H6, CD38, ARHGAP5, TSNAX, AEBP2, IGF1R, ZBTB20, BIVM, BNIP2, SLC2A13, LRRC58, FLI1,
DENND2A, XPNPEP2, PPP2R2A, IER3, FBXO30, ITGA6, TNFRSF19, MARVELD2, CLIC4, TAOK1, CACHD1, RNF38, MAOB, CBLL1, LATS2, TCP11L2, KBTBD3, CNOT4, DPP6, NF1, PRIMA1, GNB4, PAFAH1B1, FRAS1, VGLL3,
CPEB3, AKAP11, FBXO11, KLF3, SPAG9, PPP1R2, SOSTDC1, GPHN, FOXO1, GSK3B, PKD2, SPRED1, GABRA2, PPIL4, LDLRAD3, RASSF9, FKBP1A, TGFBR3, SPTLC2, PDE10A, BMPER, THBS1, KLF12, PPP2R5E, PDK4,
PPIG, ASAP2, HGF, PHEX, NRP2, BATF2, CACNA1D, AFAP1L2, WASL, FRMD3, DPYSL2, CREBRF, UGDH, SLK, ZFP37, TMEM17, SKIL, LRP12, MMP16, C1QTNF7, TMEM26, SLC8A1, TMEM106B, TBCA, ADNP,
SGIP1, RB1, FMR1, HMCN1, CHSY3, HDX, SLIT2, NREP, BPTF, ETV1, NFAT5, C3, ATXN3, PDP1, DOCK4, PON1, CDK6, MGAT4A, MIB1, TMPO, PLD5, SGCB, ASPA, ZDHHC2, CALCRL,
LCLAT1, OTUD4, B4GALT5, RORA, FBXO8, KDM5B, PDE4D, FOXJ3, SLIT3, CAMK2N1, ZNF281, KMT2E, LRIG2, PABPC4L, RAB33B, UBN2, TMEM176B, KCNT2, NOTCH4, PJA2, SNX27, ODF2L, FNDC1, PLD1, LRIF1,
ATP8B1, YAF2, GULP1, ZBTB10, SOX6, EMP1, TMED8, TTPA, HECTD2, CCND2, ZNF462, ZNF333, SEC24B, STIM2, HOOK3, WIPF2, PDS5B, RBMS3, POFUT4, ZNF280D, TNFRSF11B, PLEKHG1, ARHGAP42, TP53INP1, WDR44,
HBP1, CASS4, PIK3CA, CHAD, JAG1, OPCML, PKHD1L1, ROBO2, SREK1IP1, FN1, ADGRL4, ATXN7, RCAN1, SULT1E1, OCLN, TXNIP, GXYLT1, NR2F2, LRCH2, CREB5, SPATA6, LEPROTL1, PHC3, AXIN2, MED14,
SLC25A16, SPOPL, LATS1, ANGPTL4, CCDC85A, PPM1E, BMI1, CDH6, GATA6, LEPR, CDK17, ZC2HC1A, NTNG1, EPHA5, PRKAA1, ELK3, SH3BGRL2, MAML2, NFIA, GPC4, NIPA1, PROK2, ZBED6, TWSG1, KLF7,
PTGIS, PLXDC2, RFX8, SEMA6A, FAM120C, KMT2A, HOXA5, TBC1D15, UBE2B, MTUS1, PAG1, RAD21, TRIM59, YPEL1, EPS15, P2RY13, TRPC1, REEP3, NEDD4, QRFPR, BNC2, TNC, GATA5, PNN, B4GALT6,
TOP1, NEBL, SPRY4, UBXN7, GRIN2A, VCAM1, SCN2A, HS2ST1, PTCH1, G2E3, WASF3, TSHZ3, KLHL15, RAB18, SP1, PREPL, LYPD6B, LDB2, ITGA5, NUAK1, KLF11, APLNR, CTCF, QSER1, CDON,
LANCL1, DCHS2, PLOD2, CBFA2T2, GLI3, RIN2, PIEZO2, JMY, ZNF326, FCHO2, FAM162B, ZNF280C, PRSS23, STON1, DPY19L3, COL12A1, MXI1, RPS6KA3, TGFBR1, MBLAC2, SLC17A5, DYNC1LI1, NDNF, CDK14, ELAVL2,
METTL25, PCMTD1, SAV1, PSD3, CCNE2, SERTAD4, LRP6, GXYLT2, CLDN12, TMTC3, TMEM47, DUSP3, MAPK1IP1L, KCNJ3, SV2C, PAWR, KRAS, TTBK2, MAST4, PTP4A1, SLC4A4, ELK4, RAPH1, PPP1CB, SRGAP1,
SDC2, NHLRC2, FGD6, PDGFRA, HIVEP2, MTMR12, ATP2B4, ITPRIPL2, TSPAN7, NAV1, LEKR1, QKI, TEX14, FMOD, NCKAP5, DAAM1, SMNDC1, TNXB, NR1D2, FGFR1, CAMSAP2, LPP, HFM1, FBXO32, FOS,
DNAJB14, PRG4, ARL5A, ARL6, SMARCA1, NFIB, CUL4B, FLRT3, ZBTB44, SLC30A1, IGFBP5, MANEA, ANGPTL2, GATA3, COBLL1, KLHL24, BEND7, UBE2V2, FAIM2, FAT4, PLEKHA3, FBXL20, ABI3BP, BMPR2, FGF1,
RAB21, KIF2A, TIMP2, EIF5A2, PEAK1, EFEMP1, IGIP, SLC44A1, NRIP3, TAGLN3, NAV2, MAPK14, MAP4, RECK, HYCC2, SCAMP1, PCGF5, CRISPLD1, PTBP2, KLF10, CRIM1, F2RL1, HMBOX1, FGF12, LHFPL2,
BDH2, NR3C2, ENPP2, LIMS1, GAB1, TAB3, ABI2, FAM3C, PTPN12, COL1A2, GTF2A1, HEG1, EVI5, GAL3ST2, ADH4, FOXN2, MBD5, DLC1, RBMS2, KAT6A, PER2, SLC26A7, EGFLAM, PIK3IP1, MTMR9,
UGCG, AEBP1, SH3D19, DISP1, CD200, TTC33, CPT1A, MAP2, ADGRG6, LUM, SETD7, MEGF10, CCNT1, PIAS2, GDA, PGAP1, TMEM200A, CLASP1, ENPP6, FBXO3, NUP160, SCAF11, RNF19B, PDZD2, HIVEP1,
UBE2K, IL1R1, SMAD5, TIMP3, MMD
